Organism: Saccharomyces cerevisiae S288C
Source: Saccharomyces Genome Database phenotype annotations

Genes whose perturbation gives this phenotype (1):
- TOG1 (Tog1p): null, classical genetics, nonfermentable carbon source PMID:24998441

Phenotype: respiratory growth: decreased ((R)-carnitine)
Parent terms: is a respiratory growth: decreased
